Cerebellar Ataxia
Homo sapiens, Enrichr library GeDiPNet 2023

Set type: genes associated with a disease
Resource: http://gedipnet.bicnirrh.res.in/

Genes (103):
TTBK2, KCND3, ATN1, TBK1, PEX6, SLC52A2, CLCN4, NDUFS1, NDUFAF6, PEX10, PRKCG, MSTO1, DKK1, SCYL1, RFC1, KARS1, MME, NDUFAF2, SYNE1, ATCAY, SPTBN2, ATXN3, CHCHD10, NDUFS7, AUH,
MT-TE, SQSTM1, CA8, COQ2, EEF2, TGM6, DARS2, ATXN7, ATXN1, COX15, HTT, MTFMT, CWF19L1, FUS, CACNA1A, TPP1, NDUFA12, COXFA4, SLC19A3, ATXN8, NDUFAF5, ECHS1, ATM, MVK, MTPAP,
NDUFA9, TMEM240, ELOVL4, ATXN10, ERCC8, NDUFV1, SNX14, NDUFA2, NDUFA10, OVOL2, WFS1, VCP, STUB1, ATXN8OS, C11orf65, PRDM8, SACS, NDUFS4, KCNC3, NDUFV2, C9orf72, ATP13A2, SIL1, PPP2R2B, MRE11,
GLS, ANO10, SURF1, KCTD7, PRNP, ATXN2, LIPT1, COQ8A, FOXRED1, MGME1, MARS2, NDUFS8, NDUFS3, SDHA, GBA2, PDYN, ATP6V0A2, GJC2, SLC25A15, NDUFS2, PET100, GJB1, NDUFA13, EIF2B5, PDHA1,
TACO1, IRF2BPL, TARDBP
